Organism: Danio rerio
Source: ZFIN single-gene phenotypes, by affected structure or process
Aspect: biological process

Genes whose perturbation gives this phenotype (3):
- dmxl2 (Dmx like 2): (decreased process quality) dmxl2<t21192/t21192> ZDB-PUB-120813-5
- cacna1da (calcium voltage-gated channel subunit alpha1 Da): (process quality) cacna1da<tc323d/tc323d> ZDB-PUB-110207-27
- slc17a8 (solute carrier family 17 member 8): (process quality) slc17a8<vo1/vo1> ZDB-PUB-110207-27

Phenotype: neuron-neuron synaptic transmission
The process of synaptic transmission from a neuron to another neuron across a synapse.
Identifier: GO:0007270
Parent terms: is a chemical synaptic transmission
